# PLSCR1

Organism: Homo sapiens
Source: miEAA, NPInter precursor

microRNAs (4):
- hsa-mir-29c
- hsa-mir-181d
- hsa-mir-181c
- hsa-mir-99a
